Phenotype: granulosa cell
Species: Danio rerio
Database: ZFIN single-gene phenotypes, by affected structure or process
Description: A supporting cell for the developing female gamete in the ovary of mammals. They develop from the coelomic epithelial cells of the gonadal ridge. Granulosa cells form a single layer around the mammalian oocyte in the primordial ovarian follicle and advance to form a multilayered cumulus oophorus surrounding the ovum in the Graafian follicle. The major functions of granulosa cells include the production of steroids and LH receptors.
Identifier: ZFA:0009227
Synonyms: granulosa cells
Parent terms: is a steroid hormone secreting cell
Aspect: zebrafish anatomy

Genes whose perturbation gives this phenotype (4):
- amh (anti-Mullerian hormone): (absent) amh<b1375/b1375> (AB) ZDB-PUB-190811-4; (decreased amount) amh<b1375/b1375> (AB) ZDB-PUB-190811-4
- gsdf (gonadal somatic cell derived factor): (absent) gsdf<b1279/b1279> ZDB-PUB-170901-4
- sox3 (SRY-box transcription factor 3): (apoptotic process increased occurrence) sox3<whu101/whu101> ZDB-PUB-181228-6; (apoptotic process increased occurrence) sox3<whu102/whu102> ZDB-PUB-181228-6
- bmpr2b (bone morphogenetic protein receptor type 2b): (hypertrophic) bmpr2b<umo26/umo26> (AB) ZDB-PUB-201020-25
